TBA (source: B cells) (M152.0)
Homo sapiens, Blood transcription modules (Li and others, 2014)

Genes (25):
AMER2 BAGE CCR9 GABRB1 GAGE1 HERC2P7 HTN1 IFNA10 IFNA16 IMPG2 KCTD16 LOC100131298 LOC100271840 LOC100287445 LOC51152 MEFV POU4F2 PPEF2 ST18 SYCP1 TAT TMEFF2 TRDN TRIM49 ZPBP
